CNTN2 (Homo sapiens): relations recorded in curated interaction databases

CNTN2 interacts with APP (IntAct) [PMID 32814053]; CDK4 (BioGRID) [PMID 12779347]; CHEK1 (BioGRID) [PMID 15107832]; CHEK2 (BioGRID) [PMID 15107832]; CNTN1 (BioGRID/HPRD) [PMID 12139915]; CNTNAP2 (BioGRID/HPRD) [PMID 12975355, 28533267]; CSPG4 (BioGRID) [PMID 33961781]; EGFR (IntAct/BioGRID) [PMID 20029029, 31980649]; ESR1 (BioGRID) [PMID 27420286]; IKBKG (BioGRID) [PMID 16611882, 19064727, 33362245]; L1CAM (BIND/BioGRID/HPRD) [PMID 9837910, 12139915]; MAP3K7 (IntAct) [PMID 17363973]; MAX (BIND) [PMID 12808131]; MLXIPL (BioGRID) [PMID 34461288]; MYC (BIND) [PMID 12808131]; NCAN (BioGRID/HPRD) [PMID 8663515]; NFYB (HPRD) [PMID 9032250]; NRCAM (BioGRID/HPRD) [PMID 12139915]; RTCA (BioGRID) [PMID 33961781]; TUBG1 (HPRD) [PMID 17891179]; UBE4B (BioGRID) [PMID 33362245]; VAC14 (HPRD) [PMID 16767081].